Relations of Homo sapiens HARS2 in curated interaction databases, through Pathway Commons

HARS2 interacts with AARS2 (BioGRID) [PMID 34079125]; ACAA2 (BioGRID) [PMID 33961781]; ACOT6 (BioGRID) [PMID 33961781]; ACSM5 (BioGRID) [PMID 33961781]; AGMAT (BioGRID) [PMID 33961781]; AGTRAP (IntAct/BioGRID) [PMID 25416956]; AKAP13 (BioGRID) [PMID 33961781]; AMACR (BioGRID) [PMID 33961781]; ANLN (BioGRID) [PMID 33961781]; ATF1 (BioGRID) [PMID 25192599]; ATP5F1D (BioGRID) [PMID 33961781]; AUH (BioGRID) [PMID 32877691]; AURKA (IntAct/BioGRID) [PMID 26496610]; BST2 (IntAct/BioGRID) [PMID 21988832]; C1QBP (BioGRID) [PMID 32877691]; C1orf210 (BioGRID) [PMID 33961781]; C4orf3 (BioGRID) [PMID 33961781]; CABCOCO1 (BioGRID) [PMID 33961781]; CD79A (IntAct/BioGRID) [PMID 28514442, 33961781]; CFTR (IntAct) [PMID 36012204]; CKM (BioGRID) [PMID 33961781]; CLPP (BioGRID) [PMID 31056398, 32628020]; COX8A (BioGRID) [PMID 34079125]; CS (BioGRID) [PMID 34079125]; DDX28 (BioGRID) [PMID 32877691].
HARS2 interacts with DGAT2 (BioGRID) [PMID 33961781]; DHX30 (BioGRID) [PMID 32877691]; DKKL1 (IntAct/BioGRID) [PMID 28514442, 33961781]; DNAJB6 (BioGRID) [PMID 33961781]; ESR1 (IntAct/BioGRID) [PMID 31527615]; FADS1 (BioGRID) [PMID 33961781]; FADS3 (BioGRID) [PMID 33961781]; FAHD1 (BioGRID) [PMID 33961781]; FAM167A (IntAct/BioGRID) [PMID 28514442, 33961781]; FAM174A (IntAct/BioGRID) [PMID 28514442, 33961781]; FAM217B (BioGRID) [PMID 33961781]; FASTKD2 (BioGRID) [PMID 32877691]; FLACC1 (BioGRID) [PMID 33961781]; FUS (BioGRID) [PMID 25192599]; GARS1 (BioGRID) [PMID 26344197]; GATD3 (BioGRID) [PMID 32877691]; GFM1 (BioGRID) [PMID 32877691]; GINS2 (BioGRID) [PMID 33961781]; GOLGA2 (BioGRID) [PMID 33961781]; GORASP1 (IntAct/BioGRID) [PMID 28514442, 33961781]; GPIHBP1 (BioGRID) [PMID 33961781]; GPX8 (BioGRID) [PMID 33961781]; GRAMD1B (BioGRID) [PMID 33961781]; GRSF1 (BioGRID) [PMID 23473034, 29395067, 32877691]; GTF2H5 (IntAct/BioGRID) [PMID 26496610].
HARS2 interacts with HARS1 (IntAct/BioGRID) [PMID 28514442, 33961781]; HCST (BioGRID) [PMID 33961781]; HINT2 (BioGRID) [PMID 32877691]; HSCB (IntAct/BioGRID) [PMID 28380382]; HSD17B13 (BioGRID) [PMID 33961781]; HSD17B8 (BioGRID) [PMID 33961781]; HSPD1 (IntAct/BioGRID) [PMID 28514442, 29568061, 33961781]; ICE2 (BioGRID) [PMID 33961781]; IL1R2 (BioGRID) [PMID 33961781]; IMMP2L (IntAct/BioGRID) [PMID 31617661]; IMP3 (BioGRID) [PMID 33961781]; KLHL17 (BioGRID) [PMID 33961781]; KRR1 (BioGRID) [PMID 33961781]; LAMP3 (IntAct/BioGRID) [PMID 28514442, 33961781]; LMNB2 (BioGRID) [PMID 33961781]; LRP1 (IntAct/BioGRID) [PMID 28514442, 33961781]; LRPPRC (BioGRID) [PMID 32877691]; LRRC25 (BioGRID) [PMID 33961781]; MAGEF1 (BioGRID) [PMID 33961781]; MALSU1 (BioGRID) [PMID 33961781]; MDH2 (BioGRID) [PMID 32877691]; MED23 (BioGRID) [PMID 35831314]; METTL17 (BioGRID) [PMID 32877691]; MFSD11 (BioGRID) [PMID 33961781]; MGST3 (IntAct) [PMID 29568061].
HARS2 interacts with MIR106B (BioGRID) [PMID 28431233]; MIR128-2 (BioGRID) [PMID 28431233]; MIR141 (BioGRID) [PMID 28431233]; MIR145 (BioGRID) [PMID 28431233]; MIR16-2 (BioGRID) [PMID 28431233]; MIR17 (BioGRID) [PMID 28431233]; MIR18B (BioGRID) [PMID 28431233]; MIR199A1 (BioGRID) [PMID 28431233]; MIR19B1 (BioGRID) [PMID 28431233]; MIR19B2 (BioGRID) [PMID 28431233]; MIR29A (BioGRID) [PMID 28431233]; MIR29B1 (BioGRID) [PMID 28431233]; MIR34A (BioGRID) [PMID 28431233]; MIR34B (BioGRID) [PMID 28431233]; MIR9-1 (BioGRID) [PMID 28431233]; MIR92A2 (BioGRID) [PMID 28431233]; MIR93 (BioGRID) [PMID 28431233]; MIRLET7F1 (BioGRID) [PMID 28431233]; MIRLET7I (BioGRID) [PMID 28431233]; MOB3C (BioGRID) [PMID 37536630]; MOV10 (BioGRID) [PMID 22658674]; MRFAP1L1 (BioGRID) [PMID 33961781]; MRM1 (BioGRID) [PMID 29568061]; MRPL11 (BioGRID) [PMID 32877691]; MRPL12 (IntAct/BioGRID) [PMID 28514442, 33961781].
HARS2 interacts with MRPL21 (IntAct/BioGRID) [PMID 28514442, 33961781]; MRPL23 (BioGRID) [PMID 33961781]; MRPL58 (IntAct/BioGRID) [PMID 20186120, 32877691]; MRPS17 (BioGRID) [PMID 33961781]; MRPS7 (BioGRID) [PMID 33961781]; MRRF (BioGRID) [PMID 32877691]; MTERF3 (BioGRID) [PMID 32877691]; MTG2 (BioGRID) [PMID 32877691, 33961781]; MTIF2 (BioGRID) [PMID 32877691]; MTIF3 (BioGRID) [PMID 32877691]; MTRES1 (BioGRID) [PMID 32877691]; MTRF1 (BioGRID) [PMID 32877691]; MTRF1L (BioGRID) [PMID 32877691]; MTRFR (BioGRID) [PMID 32877691]; MYLK4 (BioGRID) [PMID 33961781]; NAA30 (BioGRID) [PMID 33961781]; NCAPG (BioGRID) [PMID 33961781]; NDUFA4 (BioGRID) [PMID 33961781]; NDUFS7 (IntAct/BioGRID) [PMID 28514442, 33961781]; NRBP1 (BioGRID) [PMID 33961781]; NTF3 (BioGRID) [PMID 33961781]; NUDT13 (BioGRID) [PMID 33961781]; NUDT9 (BioGRID) [PMID 33961781]; NUP210 (BioGRID) [PMID 33961781]; NXF1 (BioGRID) [PMID 22658674].
HARS2 interacts with OGT (BioGRID) [PMID 32994395]; ORC1 (IntAct/BioGRID) [PMID 26496610]; OSTM1 (BioGRID) [PMID 33961781]; OTC (IntAct/BioGRID) [PMID 28514442]; PARL (IntAct/BioGRID) [PMID 31617661]; PDHA1 (BioGRID) [PMID 34079125]; PDK1 (IntAct/BioGRID) [PMID 29568061]; PDLIM5 (BioGRID) [PMID 33961781]; PDP1 (BioGRID) [PMID 33961781]; PDYN (BioGRID) [PMID 33961781]; PFDN5 (BioGRID) [PMID 33961781]; PHF7 (BioGRID) [PMID 33961781]; PLEKHA4 (BioGRID) [PMID 31091453]; PMEL (IntAct/BioGRID) [PMID 28514442]; PMPCB (BioGRID) [PMID 32877691]; POLG2 (BioGRID) [PMID 33961781]; PRKAB1 (IntAct/BioGRID) [PMID 28514442, 33961781]; PRKCD (BioGRID) [PMID 35831314]; PRKN (BioGRID) [PMID 35256949, 35509820]; RAF1 (BioGRID) [PMID 36244648]; RHOG (BioGRID) [PMID 31871319]; RPL35A (BioGRID) [PMID 33961781]; RPUSD4 (BioGRID) [PMID 32877691, 33961781]; SARS1 (BioGRID) [PMID 26344197]; SARS2 (BioGRID) [PMID 26344197].
HARS2 interacts with SCRN2 (BioGRID) [PMID 35831314]; SDHB (IntAct/BioGRID) [PMID 28514442, 33961781]; SEC11C (BioGRID) [PMID 33961781]; SEPTIN11 (BioGRID) [PMID 33961781]; SERBP1 (BioGRID) [PMID 33961781]; SERINC2 (BioGRID) [PMID 33961781]; SHMT2 (BioGRID) [PMID 22658674]; SMPD2 (BioGRID) [PMID 33961781]; SPRYD7 (BioGRID) [PMID 33961781]; SRARP (BioGRID) [PMID 33961781]; SSBP1 (BioGRID) [PMID 32877691]; STAT5B (BioGRID) [PMID 33961781]; STING1 (BioGRID) [PMID 33961781]; STX7 (BioGRID) [PMID 33961781]; SUCLA2 (IntAct/BioGRID) [PMID 28514442, 33961781]; TBRG4 (BioGRID) [PMID 32877691]; TFAM (BioGRID) [PMID 32877691]; TFDP2 (BioGRID) [PMID 33961781]; THEM5 (BioGRID) [PMID 33961781]; TRAC (BioGRID) [PMID 26186194]; TREML2 (BioGRID) [PMID 33961781]; TRIM67 (BioGRID) [PMID 36215168]; TROAP (BioGRID) [PMID 33961781]; TRUB2 (BioGRID) [PMID 32877691]; TSFM (BioGRID) [PMID 32877691].
HARS2 interacts with TUFM (BioGRID) [PMID 32877691]; TXN (IntAct/BioGRID) [PMID 34237247, 35831314]; UQCRFS1 (BioGRID) [PMID 33961781]; VPS16 (IntAct/BioGRID) [PMID 26496610]; YBEY (IntAct/BioGRID) [PMID 28514442, 33961781]; YIF1B (BioGRID) [PMID 33961781].